Organism: Rattus norvegicus
Source: miEAA, miRWalk GO mature

microRNAs (2):
rno-miR-29a-3p, rno-miR-146a-5p

microRNA set: GO0048729 tissue morphogenesis
